Disease: systolic heart failure
Species: Saccharomyces cerevisiae S288C
Database: Alliance of Genome Resources disease annotations
Description: Heart failure caused by abnormal myocardial contraction during SYSTOLE leading to defective cardiac emptying.
Identifier: DOID:9651
Synonyms: Systolic Heart Failures
Parent terms: is a congestive heart failure
Evidence codes: IEA electronic annotation

Associated genes (4):
- SSA1 (Hsp70 family ATPase SSA1): marker via orthology, IEA based on HSPA1A (Hsa)
- SSA2 (Hsp70 family chaperone SSA2): marker via orthology, IEA based on HSPA1A (Hsa)
- SSA3 (Hsp70 family ATPase SSA3): marker via orthology, IEA based on HSPA1A (Hsa)
- SSA4 (Hsp70 family chaperone SSA4): marker via orthology, IEA based on HSPA1A (Hsa)
